Organism: Macaca mulatta
Source: Gene Ontology annotations
Aspect: biological process
Evidence codes: IEA electronic annotation

Genes annotated directly: involved in, IEA (4):
- BMP7 (bone morphogenetic protein 7)
- CTNNB1 (catenin beta 1)
- KDM2B (lysine demethylase 2B)
- PTF1A (pancreas associated transcription factor 1a)

Further genes annotated to more specific terms (41):
- SEZ6 (seizure related 6 homolog)
- FOXP2 (forkhead box P2)
- SHH (sonic hedgehog signaling molecule)
- NEUROD2 (neuronal differentiation 2)
- SEZ6L (seizure related 6 homolog like)
- WHRN (whirlin)
- COQ8B (coenzyme Q8B)
- WNT1 (Wnt family member 1)
- UQCRQ (ubiquinol-cytochrome c reductase complex III subunit VII)
- GRID2 (glutamate ionotropic receptor delta type subunit 2)
- NEUROD1 (neuronal differentiation 1)
- PHOX2B (paired like homeobox 2B)
- RORA (RAR related orphan receptor A)
- NOG (noggin)
- ARL13B (ADP ribosylation factor like GTPase 13B)
- OPHN1 (oligophrenin 1)
- ATF2 (activating transcription factor 2)
- SEMA4C (semaphorin 4C)
- PDSS2 (decaprenyl diphosphate synthase subunit 2)
- DLL1 (delta like canonical Notch ligand 1)
- KIF14 (kinesin family member 14)
- MDK (midkine)
- ZNF365 (zinc finger protein 365)
- NAV2 (neuron navigator 2)
- OGDH (oxoglutarate dehydrogenase)
- TTBK2 (tau tubulin kinase 2)
- PROX1 (prospero homeobox 1)
- SEZ6L2 (seizure related 6 homolog like 2)
- CD3E (CD3 epsilon subunit of T-cell receptor complex)
- TRNP1 (TMF1 regulated nuclear protein 1)
- TUBA4A (tubulin alpha 4a)
- ATF5 (activating transcription factor 5)
- FZD4 (frizzled class receptor 4)
- CEND1 (cell cycle exit and neuronal differentiation 1)
- CBLN1 (cerebellin 1 precursor)
- EGR2 (early growth response 2)
- FAIM2 (Fas apoptotic inhibitory molecule 2)
- HSPA5 (heat shock protein family A (Hsp70) member 5)
- EN1 (engrailed homeobox 1)
- CLP1 (cleavage factor polyribonucleotide kinase subunit 1)
- FOXC1 (forkhead box C1)

GO term: hindbrain development
The process whose specific outcome is the progression of the hindbrain over time, from its formation to the mature structure. The hindbrain is the posterior of the three primary divisions of the developing chordate brain, or the corresponding part of the adult brain (in vertebrates, includes the cerebellum, pons, and medulla oblongata and controls the autonomic functions and equilibrium).
Identifier: GO:0030902
Synonyms: rhombencephalon development
Parent terms: is a animal gross anatomical part developmental process; part of brain development
Child terms with annotated genes: cell differentiation in hindbrain (7); cell proliferation in hindbrain (3); cell migration in hindbrain (3); rhombomere development (1); medulla oblongata development (2); hindbrain morphogenesis (15); fourth ventricle development (1); metencephalon development (35)
